allergic contact dermatitis
Xenopus laevis, Alliance of Genome Resources disease annotations

A contact dermatitis that is an allergic skin reaction to foreign chemical or substances leading to red, itchy, weepy reaction where the skin has come into contact with a substance that the immune system recognizes as foreign.

Identifier: DOID:3042
Synonyms: Allergic Contact Dermatitides; allergic eczema; Allergic Eczematous Dermatitides; Allergic Eczematous Dermatitis; atopic eczema
Parent terms: is a contact dermatitis; is a Delayed Hypersensitivity
Child terms with annotated genes: atopic dermatitis (76)
Evidence codes: IEA electronic annotation

Associated genes (8):
- flt1.L (fms-related tyrosine kinase 1 L homeolog): marker via orthology, IEA based on FLT1 (Hsa)
- flt1.S (fms-related tyrosine kinase 1 S homeolog): marker via orthology, IEA based on FLT1 (Hsa)
- kdr.L (kinase insert domain receptor L homeolog): marker via orthology, IEA based on KDR (Hsa)
- kdr.S (kinase insert domain receptor S homeolog): marker via orthology, IEA based on KDR (Hsa)
- npsr1.L (neuropeptide S receptor 1 L homeolog): implicated via orthology, IEA based on NPSR1 (Hsa)
- tap2.L (transporter 2, ATP-binding cassette, sub-family B (MDR/TAP) L homeolog): implicated via orthology, IEA based on TAP2 (Hsa)
- vegfa.L (vascular endothelial growth factor A L homeolog): marker via orthology, IEA based on VEGFA (Hsa)
- vegfa.S (vascular endothelial growth factor A S homeolog): marker via orthology, IEA based on VEGFA (Hsa)

Further genes annotated to more specific terms (75):
il13ra1.L, stat6.L, ccr2.L, c3.L, ifng.L, tnf.L, il18.L, tlr2.S, col6a5.L, gstt1.L, casp1.S, cldn1.L, gstp1.L, tnfaip6.L, cd40.L, f2.L, il13ra2.S, ccl20.L, pcdh1.S, dock8.L, havcr1.L, nr1i2.L, apoc1.L, mbl2.L, il4r.S,
cd40.S, ngf.S, ntrk1.S, nod1p.L, hnmt.S, pcdh1.L, ccr2.S, vdr.L, tgfb1.L, ngfr.S, tnfaip6.S, il4r.L, il13ra1.S, tlr7.L, tnf.S, il21r.S, timd4.L, ifng.S, casp1.L, bdnf.S, hnmt.L, tgfb1.S, nod1.S, bdnf.L, apoe.S,
gstm1.S, ctla4.L, nr1i2.S, tlr8.L, shoc2.L, selp.S, il13ra2.L, c3.S, tlr2.L, il18.S, apoe.L, ntrk1.L, stat6.S, cldn23.L, ngf.L, selp.L, col6a5.S, il21r.L, shoc2.S, ccl20.S, ctla4.S, vdr.S, cldn1.S, ngfr.L, f2.S
